chitin metabolic process
Candida albicans SC5314, Gene Ontology annotations

The chemical reactions and pathways involving chitin, a linear polysaccharide consisting of beta-(1->4)-linked N-acetyl-D-glucosamine residues.

Identifier: GO:0006030
Synonyms: beta-1,4-linked N-acetylglucosamine metabolic process; beta-1,4-linked N-acetylglucosamine metabolism; chitin metabolism
Parent terms: is a aminoglycan metabolic process; is a amino sugar metabolic process
Child terms with annotated genes: chitin biosynthetic process (10); chitin catabolic process (2)
Aspect: biological process
Evidence codes: IBA biological aspect of ancestor

Genes annotated directly (3):
- CRH12 (Crh12p): involved in, IBA
- CRH11 (transglycosylase): involved in, IBA
- UTR2 (Utr2p): involved in, IBA

Further genes annotated to more specific terms (12):
TPK1, HXK1, AGM1, CHS3, CHS1, CHS8, HAP41, CHS2, CHS7, CHT4, CHS4, GFA1
